Epispadias
Homo sapiens, Human Phenotype Ontology gene annotations

Epispadias is a urogenital malformation characterized by the failure of the urethral tube to tubularize on the dorsal aspect. Unlike in hypospadias, where the meatus is on the ventral aspect, children with epispadias have a wide-open urethral plate on the dorsum. It is commonly seen as a component in the spectrum of bladder exstrophy-epispadias-complex. Isolated epispadias constitutes less than 10 percent of the total cases of epispadias.

Identifier: HP:0000039
Parent terms: is a Displacement of the urethral meatus

Genes with this phenotype in their diseases (30):
- KRAS (KRas proto-oncogene, GTPase): Oculoectodermal syndrome (ORPHA:3339, occasional)
- CDC6 (cell division cycle 6): Ear-patella-short stature syndrome (ORPHA:2554, occasional)
- TOP2B (DNA topoisomerase II beta): B-cell immunodeficiency, distal limb anomalies, and urogenital malformations (OMIM:609296, 2/2)
- DVL3 (dishevelled segment polarity protein 3): Autosomal dominant Robinow syndrome (ORPHA:3107, occasional)
- SMAD4 (SMAD family member 4): Myhre syndrome (ORPHA:2588, occasional)
- ISL1 (ISL LIM homeobox 1): Classic bladder exstrophy (ORPHA:93930, very frequent)
- CDC45 (cell division cycle 45): Ear-patella-short stature syndrome (ORPHA:2554, occasional)
- DYNC2LI1 (dynein cytoplasmic 2 light intermediate chain 1): Ellis-Van Creveld syndrome (ORPHA:289, frequent)
- SRY (sex determining region Y): 45,X/46,XY mixed gonadal dysgenesis (ORPHA:1772, occasional)
- PTDSS1 (phosphatidylserine synthase 1): Lenz-Majewski hyperostotic dysplasia (ORPHA:2658, frequent)
- ORC4 (origin recognition complex subunit 4): Ear-patella-short stature syndrome (ORPHA:2554, occasional)
- ORC1 (origin recognition complex subunit 1): Ear-patella-short stature syndrome (ORPHA:2554, occasional)
- GLI1 (GLI family zinc finger 1): Ellis-Van Creveld syndrome (ORPHA:289, frequent)
- ANKRD11 (ankyrin repeat domain 11): KBG syndrome (OMIM:148050, 1/7)
- COX7B (cytochrome c oxidase subunit 7B): Microphthalmia with linear skin defects syndrome (ORPHA:2556, occasional)
- WNT5A (Wnt family member 5A): Autosomal dominant Robinow syndrome (ORPHA:3107, occasional)
- DVL1 (dishevelled segment polarity protein 1): Autosomal dominant Robinow syndrome (ORPHA:3107, occasional)
- C2CD3 (C2 domain containing 3 centriole elongation regulator): Orofaciodigital syndrome type 14 (ORPHA:434179, frequent); orofaciodigital syndrome type 14 (OMIM:615948)
- HCCS (holocytochrome c synthase): Microphthalmia with linear skin defects syndrome (ORPHA:2556, occasional)
- FZD2 (frizzled class receptor 2): Autosomal dominant Robinow syndrome (ORPHA:3107, occasional)
- CDT1 (chromatin licensing and DNA replication factor 1): Ear-patella-short stature syndrome (ORPHA:2554, occasional)
- PIEZO2 (piezo type mechanosensitive ion channel component 2): Marden-Walker syndrome (ORPHA:2461, occasional)
- TP63 (tumor protein p63): Classic bladder exstrophy (ORPHA:93930, very frequent)
- ORC6 (origin recognition complex subunit 6): Ear-patella-short stature syndrome (ORPHA:2554, occasional)
- GMNN (geminin DNA replication inhibitor): Ear-patella-short stature syndrome (ORPHA:2554, occasional)
- EVC2 (EvC ciliary complex subunit 2): Ellis-Van Creveld syndrome (ORPHA:289, frequent); Ellis-van Creveld syndrome (OMIM:225500)
- EVC (EvC ciliary complex subunit 1): Ellis-Van Creveld syndrome (ORPHA:289, frequent); Ellis-van Creveld syndrome (OMIM:225500)
- NDUFB11 (NADH:ubiquinone oxidoreductase subunit B11): Microphthalmia with linear skin defects syndrome (ORPHA:2556, occasional)
- PRKACB (protein kinase cAMP-activated catalytic subunit beta): Ellis-Van Creveld syndrome (ORPHA:289, frequent)
- PRKACA (protein kinase cAMP-activated catalytic subunit alpha): Ellis-Van Creveld syndrome (ORPHA:289, frequent)
